regulation of regulatory ncRNA processing
Xenopus tropicalis, Gene Ontology annotations

Any process that modulates the frequency, rate or extent of regulatory non-coding RNA processing.

Identifier: GO:0070920
Synonyms: regulation of gene silencing by RNA, production of guide RNA; regulation of gene silencing by RNA, production of small RNA
Parent terms: is a regulation of gene silencing by regulatory ncRNA; is a regulation of primary metabolic process
Regulates: regulates regulatory ncRNA processing
Child terms with annotated genes: regulation of siRNA processing (1); regulation of miRNA processing (2)
Aspect: biological process
Evidence codes: IBA biological aspect of ancestor

Genes annotated directly (1):
- prkra (protein activator of interferon induced protein kinase EIF2AK2): involved in, IBA

Further genes annotated to more specific terms (2):
bcdin3d tarbp2
